Organism: Homo sapiens
Source: Harmonizome dataset HMDB Metabolites of Enzymes
Set type: metabolite
Association: protein-metabolite associations by manual literature curation
Measurement: association by literature curation

Genes (120):
- AGK (acylglycerol kinase)
- AKAP13 (A-kinase anchoring protein 13)
- ARAF (A-Raf proto-oncogene, serine/threonine kinase)
- ARHGAP29 (Rho GTPase activating protein 29)
- ARHGAP45 (Rho GTPase activating protein 45)
- ARHGEF2 (Rho/Rac guanine nucleotide exchange factor 2)
- ARHGEF28 (Rho guanine nucleotide exchange factor 28)
- AWAT1 (acyl-CoA wax alcohol acyltransferase 1)
- AWAT2 (acyl-CoA wax alcohol acyltransferase 2)
- BRAF (B-Raf proto-oncogene, serine/threonine kinase)
- CDC42BPA (CDC42 binding protein kinase alpha)
- CDC42BPB (CDC42 binding protein kinase beta)
- CDC42BPG (CDC42 binding protein kinase gamma)
- CDIPT (CDP-diacylglycerol--inositol 3-phosphatidyltransferase)
- CDS1 (CDP-diacylglycerol synthase 1)
- CDS2 (CDP-diacylglycerol synthase 2)
- CEL (carboxyl ester lipase)
- CHN1 (chimerin 1)
- CHN2 (chimerin 2)
- CHPT1 (choline phosphotransferase 1)
- CIT (citron rho-interacting serine/threonine kinase)
- DAGLA (diacylglycerol lipase alpha)
- DAGLB (diacylglycerol lipase beta)
- DEF8 (differentially expressed in FDCP 8 homolog)
- DGAT1 (diacylglycerol O-acyltransferase 1)
- DGAT2 (diacylglycerol O-acyltransferase 2)
- DGAT2L6 (diacylglycerol O-acyltransferase 2 like 6)
- DGKA (diacylglycerol kinase alpha)
- DGKB (diacylglycerol kinase beta)
- DGKD (diacylglycerol kinase delta)
- DGKE (diacylglycerol kinase epsilon)
- DGKG (diacylglycerol kinase gamma)
- DGKH (diacylglycerol kinase eta)
- DGKI (diacylglycerol kinase iota)
- DGKK (diacylglycerol kinase kappa)
- DGKQ (diacylglycerol kinase theta)
- DGKZ (diacylglycerol kinase zeta)
- GAL3ST1 (galactose-3-O-sulfotransferase 1)
- GMIP (GEM interacting protein)
- KSR1 (kinase suppressor of ras 1)
- KSR2 (kinase suppressor of ras 2)
- LIPC (lipase C, hepatic type)
- LIPE (lipase E, hormone sensitive type)
- LIPF (lipase F, gastric type)
- LIPG (lipase G, endothelial type)
- LPL (lipoprotein lipase)
- MOGAT1 (monoacylglycerol O-acyltransferase 1)
- MOGAT2 (monoacylglycerol O-acyltransferase 2)
- MOGAT3 (monoacylglycerol O-acyltransferase 3)
- MYO9A (myosin IXA)
- MYO9B (myosin IXB)
- PCYT1A (phosphate cytidylyltransferase 1A, choline)
- PDZD8 (PDZ domain containing 8)
- PGS1 (phosphatidylglycerophosphate synthase 1)
- PITPNM1 (phosphatidylinositol transfer protein membrane associated 1)
- PLCB1 (phospholipase C beta 1)
- PLCB2 (phospholipase C beta 2)
- PLCB3 (phospholipase C beta 3)
- PLCB4 (phospholipase C beta 4)
- PLCD1 (phospholipase C delta 1)
- PLCD3 (phospholipase C delta 3)
- PLCD4 (phospholipase C delta 4)
- PLCE1 (phospholipase C epsilon 1)
- PLCG1 (phospholipase C gamma 1)
- PLCG2 (phospholipase C gamma 2)
- PLCH1 (phospholipase C eta 1)
- PLCH2 (phospholipase C eta 2)
- PLCZ1 (phospholipase C zeta 1)
- PLEKHM1 (pleckstrin homology and RUN domain containing M1)
- PLEKHM1P1 (pleckstrin homology and RUN domain containing M1 pseudogene 1)
- PLEKHM3 (pleckstrin homology domain containing M3)
- PLPP1 (phospholipid phosphatase 1)
- PLPP2 (phospholipid phosphatase 2)
- PLPP3 (phospholipid phosphatase 3)
- PNLIP (pancreatic lipase)
- PNLIPRP1 (pancreatic lipase related protein 1)
- PNLIPRP2 (pancreatic lipase related protein 2 (gene/pseudogene))
- PNLIPRP3 (pancreatic lipase related protein 3)
- PNPLA2 (patatin like domain 2, triacylglycerol lipase)
- PNPLA3 (patatin like domain 3, 1-acylglycerol-3-phosphate O-acyltransferase)
- PNPLA4 (patatin like domain 4, phospholipase and triacylglycerol lipase)
- PRKCA (protein kinase C alpha)
- PRKCB (protein kinase C beta)
- PRKCD (protein kinase C delta)
- PRKCE (protein kinase C epsilon)
- PRKCG (protein kinase C gamma)
- PRKCH (protein kinase C eta)
- PRKCI (protein kinase C iota)
- PRKCQ (protein kinase C theta)
- PRKCZ (protein kinase C zeta)
- PRKD1 (protein kinase D1)
- PRKD2 (protein kinase D2)
- PRKD3 (protein kinase D3)
- RACGAP1 (Rac GTPase activating protein 1)
- RAF1 (Raf-1 proto-oncogene, serine/threonine kinase)
- RAPGEF2 (Rap guanine nucleotide exchange factor 2)
- RASGRP1 (RAS guanyl releasing protein 1)
- RASGRP2 (RAS guanyl releasing protein 2)
- RASGRP3 (RAS guanyl releasing protein 3)
- RASGRP4 (RAS guanyl releasing protein 4)
- RASSF1 (Ras association domain family member 1)
- RASSF5 (Ras association domain family member 5)
- ROCK1 (Rho associated coiled-coil containing protein kinase 1)
- ROCK2 (Rho associated coiled-coil containing protein kinase 2)
- SGMS1 (sphingomyelin synthase 1)
- SGMS2 (sphingomyelin synthase 2)
- SNTG1 (syntrophin gamma 1)
- STAC (SH3 and cysteine rich domain)
- STAC2 (SH3 and cysteine rich domain 2)
- STAC3 (SH3 and cysteine rich domain 3)
- TNS2 (tensin 2)
- TRPC3 (transient receptor potential cation channel subfamily C member 3)
- TRPC6 (transient receptor potential cation channel subfamily C member 6)
- TRPC7 (transient receptor potential cation channel subfamily C member 7)
- UNC13A (unc-13 homolog A)
- UNC13B (unc-13 homolog B)
- UNC13C (unc-13 homolog C)
- VAV1 (vav guanine nucleotide exchange factor 1)
- VAV2 (vav guanine nucleotide exchange factor 2)
- VAV3 (vav guanine nucleotide exchange factor 3)

Gene set: DG(22:6(4Z,7Z,10Z,13Z,16Z,19Z)/24:1(15Z)/0:0)
Link: http://www.hmdb.ca/metabolites/HMDB07790
